GO term: smooth muscle cell proliferation
Species: Rattus norvegicus
Database: Gene Ontology annotations
Description: The multiplication or reproduction of smooth muscle cells, resulting in the expansion of a cell population.
Identifier: GO:0048659
Synonyms: SMC proliferation
Parent terms: is a muscle cell proliferation
Child terms with annotated genes: vascular associated smooth muscle cell proliferation (8)
Aspect: biological process
Evidence codes: IDA direct assay; IEP expression pattern; IMP mutant phenotype; ISO sequence orthology; ISS sequence or structural similarity

Genes annotated directly (6):
- Ednra (endothelin receptor type A): involved in, IMP PMID:16543720
- Naa35 (N(alpha)-acetyltransferase 35, NatC auxiliary subunit): involved in, ISS; ISO
- Ccn3 (cellular communication network factor 3): involved in, ISS; ISO
- Ptpn11 (protein tyrosine phosphatase, non-receptor type 11): involved in, IEP PMID:12117720
- Nol3 (nucleolar protein 3): involved in, IMP PMID:22082675
- Agt (angiotensinogen): acts upstream of or within, ISO | involved in, IDA PMID:21292788

Further genes annotated to more specific terms (8):
- Spon2 (spondin 2)
- Enpp1 (ectonucleotide pyrophosphatase/phosphodiesterase 1)
- Pcsk5 (proprotein convertase subtilisin/kexin type 5)
- Poldip2 (DNA polymerase delta interacting protein 2)
- Kcnn4 (potassium calcium-activated channel subfamily N member 4)
- Mir504 (microRNA 504)
- Prnp (prion protein)
- Ddit3 (DNA-damage inducible transcript 3)
